translation rate reduced
Caenorhabditis elegans, WormBase phenotype annotations

Animals exhibit a reduction in the rate of the chemical reactions and pathways resulting in the formation of a protein, compared to control.

Identifier: WBPhenotype:0002468
Parent terms: is a translation variant

Genes whose perturbation gives this phenotype (4):
- tut-1 (Cytoplasmic tRNA 2-thiolation protein 1): (allele) WBPaper00046894
- clk-1 (NADPH-dependent 3-demethoxyubiquinone 3-hydroxylase, mitochondrial): (allele) WBPaper00055188
- elpc-3 (Elongator complex protein 3): (allele) WBPaper00034713
- elpc-1 (Elongator complex protein 1): (allele) WBPaper00034713
